# distal late tubule

Organism: Danio rerio
Source: Alliance of Genome Resources curated wild-type expression
Aspect: zebrafish anatomy

Portion of the renal tubule which is just posterior to the distal early tubule.

Genes expressed here (2):
- clcnk (chloride voltage-gated channel K): (Adult, RNA in situ) PMID:25145398
- slc12a3 (solute carrier family 12 member 3): (Adult, RNA in situ) PMID:25145398

Identifier: ZFA:0005292
Parent terms: is a renal duct; part of renal tubule
